# phospholipid translocation

Organism: Candida albicans SC5314
Source: Gene Ontology annotations
Aspect: biological process
Evidence codes: IBA biological aspect of ancestor; IDA direct assay; IGI genetic interaction; IMP mutant phenotype

The movement of a phospholipid molecule from one leaflet of a membrane bilayer to the opposite leaflet.

Genes annotated directly (5):
- CDR1 (ATP-binding cassette multidrug transporter): acts upstream of or within, IGI with CGD:CAL0006459 PMID:11870854; IMP PMID:11870854; IDA PMID:10029989; IDA PMID:17924650
- CDR2 (Cdr2p): acts upstream of or within, IGI with CGD:CAL0006458 PMID:11870854; IGI with CGD:CAL0005016 PMID:10029989
- CDR3 (Cdr3p): acts upstream of or within, IMP PMID:11870854
- DNF1: acts upstream of or within, IMP PMID:36214556 | involved in, IBA
- DNF2: acts upstream of or within, IMP PMID:36214556 | involved in, IBA

Genes annotated directly: involved in, IBA (8):
CAALFM_C104340CA, CDC50, DNF3, DRS2, FPK1, IST2, LEM3, NEO1

Further genes annotated to more specific terms (1):
CAALFM_C504420WA

Identifier: GO:0045332
Parent terms: is a phospholipid transport; is a lipid translocation
Child terms with annotated genes: plasma membrane phospholipid scrambling (1)
